Deviated nasal septum
Homo sapiens, Human Phenotype Ontology gene annotations

Positioning of the nasal septum to the right or left in contrast to the normal midline position of the nasal septum.

Identifier: HP:0004411
Synonyms: Crooked nasal septum; Crooked septum of nose; Deviated septum of nose
Parent terms: is a Abnormal nasal septum morphology

Genes with this phenotype in their diseases (11):
- EP300 (EP300 lysine acetyltransferase): Rubinstein-Taybi syndrome due to CREBBP mutations (OMIM:180849, 1/1)
- EXOSC5 (exosome component 5): cerebellar ataxia, brain abnormalities, and cardiac conduction defects (OMIM:619576, 1/2)
- CREBBP (CREB binding lysine acetyltransferase): Rubinstein-Taybi syndrome due to CREBBP mutations (OMIM:180849, 1/1)
- PIK3CA (phosphatidylinositol-4,5-bisphosphate 3-kinase catalytic subunit alpha): Hemifacial Myohyperplasia (OMIM:606773, 3/5)
- FLNA (filamin A): Melnick-Needles syndrome (OMIM:309350, 1/1)
- GON4L (gon-4 like): Li-Takada-Miyake syndrome (OMIM:621212, 2/3)
- SCARF2 (scavenger receptor class F member 2): Van den Ende-Gupta syndrome (ORPHA:2460, occasional)
- NF1 (neurofibromin 1): 17q11.2 microduplication syndrome (ORPHA:139474, occasional)
- FGFR2 (fibroblast growth factor receptor 2): Crouzon syndrome (OMIM:123500, 8/8)
- PAH (phenylalanine hydroxylase): Maternal phenylketonuria syndrome (ORPHA:2209, very rare)
- NONO (non-POU domain containing octamer binding): intellectual developmental disorder, X-linked, syndromic 34 (OMIM:300967, 2/3)
